Organism: Homo sapiens
Source: Harmonizome dataset GeneRIF Biological Term Annotations
Set type: biological term
Association: gene-biological term associations from literature-supported statements describing functions of genes
Measurement: association by literature curation

Genes (9):
IFNA2, HDAC3, IRF7, IFNA1, IFN1@, IFNA5, TLR9, IRF3, STAT1

Set: ifna
